Organism: Homo sapiens
Source: Orphanet rare diseases and associated genes

Associated genes (1):
- CPT1A (carnitine palmitoyltransferase 1A): disease-causing germline mutation(s) (loss of function), PMID:20301700

Disease: Carnitine palmitoyl transferase 1A deficiency
Carnitine palmitoyltransferase 1A (CPT-1A) deficiency is an inborn error of metabolism that affects mitochondrial oxidation of long chain fatty acids (LCFA) in the liver and kidneys, and is characterized by recurrent attacks of fasting-induced hypoketotic hypoglycemia and risk of liver failure.
Identifier: ORPHA:156
Parent terms: is a Disorder of carnitine cycle and carnitine transport
